# MAPK9 (mitogen-activated protein kinase 9)

Organism: Homo sapiens
Source: KEA3, Cheng.KSIN library
Content: kinase-substrate interactions compiled by Cheng and colleagues

Substrates (49):
- APLP2 (amyloid beta precursor like protein 2)
- APP (amyloid beta precursor protein)
- ATF2 (activating transcription factor 2)
- BAZ1B (bromodomain adjacent to zinc finger domain 1B)
- BCL2L1 (BCL2 like 1)
- BCL3 (BCL3 transcription coactivator)
- CDC25C (cell division cycle 25C)
- DCX (doublecortin)
- EIF2AK2 (eukaryotic translation initiation factor 2 alpha kinase 2)
- EIF4ENIF1 (eukaryotic translation initiation factor 4E nuclear import factor 1)
- ELK1 (ETS transcription factor ELK1)
- ETS1 (ETS proto-oncogene 1, transcription factor)
- FOXO4 (forkhead box O4)
- HNRNPUL1 (heterogeneous nuclear ribonucleoprotein U like 1)
- ID1 (inhibitor of DNA binding 1)
- JDP2 (Jun dimerization protein 2)
- JUN (Jun proto-oncogene, AP-1 transcription factor subunit)
- MAP3K8 (mitogen-activated protein kinase kinase kinase 8)
- MAPK8IP1 (mitogen-activated protein kinase 8 interacting protein 1)
- MAPKAPK5 (MAPK activated protein kinase 5)
- MAPT (microtubule associated protein tau)
- MDFI (MyoD family inhibitor)
- MDM2 (MDM2 proto-oncogene)
- MDM4 (MDM4 regulator of p53)
- MEF2A (myocyte enhancer factor 2A)
- MFN2 (mitofusin 2)
- MTA1 (metastasis associated 1)
- MYC (MYC proto-oncogene, bHLH transcription factor)
- NFATC3 (nuclear factor of activated T cells 3)
- NFATC4 (nuclear factor of activated T cells 4)
- PDX1 (pancreatic and duodenal homeobox 1)
- PPP1R13L (protein phosphatase 1 regulatory subunit 13 like)
- PRKAR1A (protein kinase cAMP-dependent type I regulatory subunit alpha)
- PSEN1 (presenilin 1)
- RPA2 (replication protein A2)
- RRN3 (RNA polymerase I transcription factor RRN3)
- RUVBL1 (RuvB like AAA ATPase 1)
- RXRA (retinoid X receptor alpha)
- SMAD4 (SMAD family member 4)
- SMARCC2 (SWI/SNF related BAF chromatin remodeling complex subunit C2)
- SNRNP70 (small nuclear ribonucleoprotein U1 subunit 70)
- SOX10 (SRY-box transcription factor 10)
- STAT3 (signal transducer and activator of transcription 3)
- SUPT5H (SPT5 homolog, DSIF elongation factor subunit)
- TOB1 (transducer of ERBB2, 1)
- TP53 (tumor protein p53)
- TRIP10 (thyroid hormone receptor interactor 10)
- XPO1 (exportin 1)
- ZHX1 (zinc fingers and homeoboxes 1)
